GO term: regulation of reciprocal meiotic recombination
Species: Candidozyma auris
Database: Gene Ontology annotations
Description: Any process that modulates the frequency, rate or extent of recombination during meiosis. Reciprocal meiotic recombination is the cell cycle process in which double strand breaks are formed and repaired through a double Holliday junction intermediate.
Identifier: GO:0010520
Parent terms: is a regulation of DNA recombination; is a regulation of cell cycle process; is a regulation of reproductive process
Regulates: regulates reciprocal meiotic recombination
Aspect: biological process
Evidence codes: IEA electronic annotation

Genes annotated directly (3):
- B9J08_000255: acts upstream of or within, IEA
- B9J08_004166: acts upstream of or within, IEA
- B9J08_004369: acts upstream of or within, IEA
